Organism: Drosophila melanogaster
Source: Gene Ontology annotations
Aspect: biological process
Evidence codes: IBA biological aspect of ancestor

Genes annotated directly (2):
- Dif (Dorsal-related immunity factor): involved in, IBA
- dl (dorsal): involved in, IBA

Further genes annotated to more specific terms (23):
Traf6, Duox, Traf-like, IKKbeta, Socs36E, grnd, pll, CG4230, Tace, egr, Tak1, Tl, bsk, lic, hep, wgn, Tab2, Mkk4, msn, hop, dome, AdipoR, et

GO term: response to cytokine
Any process that results in a change in state or activity of a cell or an organism (in terms of movement, secretion, enzyme production, gene expression, etc.) as a result of a cytokine stimulus.
Identifier: GO:0034097
Synonyms: response to cytokine stimulus
Parent terms: is a response to peptide
Child terms with annotated genes: response to tumor necrosis factor (14); cellular response to cytokine stimulus (23)
